# JNK3/MAPK10

Organism: Homo sapiens
Source: PTMsigDB
Category: kinase substrate sites curated by PhosphoSitePlus

Substrates and sites (8):
- APLP2 (amyloid beta precursor like protein 2): T736
- APP (amyloid beta precursor protein): T668
- ATN1 (atrophin 1): S739
- BID (BH3 interacting domain death agonist): T59
- CDKN1A (cyclin dependent kinase inhibitor 1A): S98; S130
- MYC (MYC proto-oncogene, bHLH transcription factor): T58; S71; S62
- NFATC1 (nuclear factor of activated T cells 1): S172
- OSBP2 (oxysterol binding protein 2): S762; S766; S768; S763
